# protein mislocalized to actin cable

Organism: Schizosaccharomyces pombe
Source: PomBase single-locus phenotype annotations

A cell phenotype observed in the vegetative growth phase of the life cycle in which a protein that is not normally found in or on actin cables is observed there.

Genes whose perturbation gives this phenotype (1):
- myo1 (myosin I myo1): myo1-S361D (amino_acid_mutation, Not assayed or wild type, microscopy) PMID:19808887

Identifier: FYPO:0006119
Synonyms: ectopic protein localization to actin cable; protein mislocalised to actin cable; protein mislocalised to actin cable during vegetative growth; protein mislocalized to actin cable during vegetative growth; protein mislocalized to formin-nucleated actin cable
Parent terms: is a mislocalized protein during vegetative growth
